# Loxl2

Organism: Mus musculus
Source: miEAA, miRTarBase mature

microRNAs (15):
- mmu-miR-717
- mmu-miR-3473d
- mmu-miR-362-3p
- mmu-miR-466g
- mmu-miR-3071-5p
- mmu-miR-329-3p
- mmu-miR-5119
- mmu-miR-3066-5p
- mmu-miR-3097-3p
- mmu-miR-453
- mmu-miR-712-5p
- mmu-miR-1298-5p
- mmu-miR-434-3p
- mmu-miR-674-5p
- mmu-miR-1947-5p
